Organism: Rattus norvegicus
Source: Gene Ontology annotations
Aspect: biological process
Evidence codes: IMP mutant phenotype; ISO sequence orthology; ISS sequence or structural similarity

Genes annotated directly (5):
- Jam3 (junctional adhesion molecule 3): acts upstream of or within, ISO
- Cd47 (Cd47 molecule): involved in, IMP (occurs in brain microvascular endothelial cell; part of cellular response to interleukin-1; part of cellular response to type II interferon) PMID:12023387
- Ager (advanced glycosylation end product-specific receptor): involved in, ISO
- Ccr2 (C-C motif chemokine receptor 2): involved in, ISS; ISO
- Pdgfd (platelet derived growth factor D): involved in, IMP PMID:12937299

GO term: positive regulation of monocyte extravasation
Any process that activates or increases the frequency, rate or extent of monocyte extravasation.
Identifier: GO:2000439
Parent terms: is a positive regulation of cellular extravasation; is a positive regulation of mononuclear cell migration; is a regulation of monocyte extravasation
Regulates: positively regulates monocyte extravasation
